Organism: Mus musculus
Source: Gene Ontology annotations
Aspect: biological process
Evidence codes: IBA biological aspect of ancestor; IEA electronic annotation

Genes annotated directly (1):
- Vta1 (vesicle (multivesicular body) trafficking 1): involved in, IEA; IBA

Genes annotated directly: involved in, IBA (5):
- Chmp7 (charged multivesicular body protein 7)
- Chmp5 (charged multivesicular body protein 5)
- Chmp4c (charged multivesicular body protein 4C)
- Chmp6 (charged multivesicular body protein 6)
- Chmp4b (charged multivesicular body protein 4B)

Further genes annotated to more specific terms (6):
- Ptpn23 (protein tyrosine phosphatase, non-receptor type 23)
- Snf8 (SNF8, ESCRT-II complex subunit, homolog (S. cerevisiae))
- Stam (signal transducing adaptor molecule (SH3 domain and ITAM motif) 1)
- Vps25 (vacuolar protein sorting 25)
- Vps28 (vacuolar protein sorting 28)
- Vps36 (vacuolar protein sorting 36)

GO term: late endosome to vacuole transport via multivesicular body sorting pathway
The directed movement of substances from endosomes to vacuoles by a pathway in which molecules are sorted into multivesicular bodies, which then fuse with the vacuole.
Identifier: GO:0032511
Synonyms: endosome to vacuole transport via MVB sorting pathway
Parent terms: is a endosome transport via multivesicular body sorting pathway; is a late endosome to vacuole transport
Child terms with annotated genes: protein transport to vacuole involved in ubiquitin-dependent protein catabolic process via the multivesicular body sorting pathway (6)
